GO term: ATP-dependent activity, acting on DNA
Species: Xenopus laevis
Database: Gene Ontology annotations
Description: Catalytic activity that acts to modify DNA, driven by ATP hydrolysis.
Identifier: GO:0008094
Synonyms: adenosinetriphosphatase (DNA-dependent); ATPase activity, acting on DNA; ATPase, acting on DNA; DNA dependent ATPase activity; DNA-dependent adenosinetriphosphatase activity; DNA-dependent ATPase activity
Parent terms: is a catalytic activity, acting on DNA; is a ATP-dependent activity
Child terms with annotated genes: DNA helicase activity (47); DNA clamp loader activity (3); DNA topoisomerase type II (double strand cut, ATP-hydrolyzing) activity (4); DNA/RNA helicase activity (3); ATP-dependent DNA/DNA annealing activity (1); ATP-dependent chromatin remodeler activity (3); ATP-dependent DNA damage sensor activity (14)
Aspect: molecular function
Evidence codes: IEA electronic annotation; ISS sequence or structural similarity

Genes annotated directly (2):
- blm.S (Bloom syndrome RecQ like helicase S homeolog): enables, ISS
- rbbp4.S (retinoblastoma binding protein 4 S homeolog): contributes to, ISS

Genes annotated directly: enables, IEA (11):
ttf2.S, ruvbl2.S, chd8.L, chd8.S, ruvbl1.L, ruvbl2.L, rfc3.L, ruvbl1.S, rad51.S, dmc1.L, rad51.L

Further genes annotated to more specific terms (64):
ascc3.L, atrx.L, blm.L, brip1.L, chtf18.L, ddx1.L, ddx11.L, dhx9.L, dhx9.S, dna2.S, ercc2.L, ercc3.L, ercc6l.L, fancm.L, helb.L, ighmbp2.L, ino80.L, mcm2.L, mcm2.S, mcm3.L, mcm4.L, mcm4.S, mcm5.L, mcm5.S, mcm6.2.L,
mcm6.L, mcm6.S, mcm7.L, mcm7.S, mcm8.L, mcm9.L, mlh1.S, mlh3.L, msh2.L, msh3.L, msh5.L, msh6.L, pif1.L, pms1.S, pms2.L, polq.L, rad17.L, rad51c.L, rad51d.L, recql.L, recql4.L, recql5.L, rfc1.L, rtel1.L, smarcad1.S,
smarcal1.L, spo11.S, srcap.L, srcap.S, top2a.L, top2b.L, top2b.S, twnk.L, wrn.L, xrcc3.L, xrcc5.L, xrcc6.L, zgrf1.L, zmcm3.L
